Organism: Rattus norvegicus
Source: Rat Genome Database disease ontology annotations
Evidence codes: ISO sequence orthology

Genes annotated directly (1):
- Col7a1 (collagen type VII alpha 1 chain): ISO from CTD; ISO from OMIM; ISO from ClinVar PMID:10084325

Disease: transient bullous dermolysis of the newborn
An epidermolysis bullosa dystrophica characterized by generalized blistering at birth that usually regresses by 6 to 24 months of age that has material basis in heterozygous, compound heterozygous or homozygous mutation in COL7A1 on chromosome 3p21.31.
Identifier: DOID:0111345
Synonyms: DEB-BDN; DEB, bullous dermolysis of the newborn; dystrophic epidermolysis bullosa, dominant neonatal; dystrophic epidermolysis bullosa, neonatal; epidermolysis bullosa dystrophica, dominant neonatal form; epidermolysis bullosa dystrophica, neonatal form
Parent terms: is a autosomal recessive disease; is a epidermolysis bullosa dystrophica
